Organism: Bos taurus
Source: Gene Ontology annotations
Aspect: molecular function
Evidence codes: IEA electronic annotation

Genes annotated directly (1):
- AOC1: enables, IEA

GO term: putrescine oxidase activity
Catalysis of the reaction: H2O + O2 + putrescine = 4-aminobutanal + H2O2 + NH4+.
Identifier: GO:0050232
Synonyms: putrescine:oxygen oxidoreductase (deaminating)
Parent terms: is a diamine oxidase activity
